Pisaster ochraceus: curated Gene Ontology annotations
Source: UniProt-GOA
Evidence codes: IDA direct assay; ISS sequence or structural similarity

regulation of cytoplasmic translational initiation (biological process, GO:1904688)
- PRK2 (protein kinase C): involved in, IDA PMID:11112322

mitochondrial inner membrane (cellular component, GO:0005743)
- COII (Cytochrome c oxidase subunit 2): located in, ISS
- COI (Cytochrome c oxidase subunit 1): located in, ISS
- COIII (Cytochrome c oxidase subunit 3): located in, ISS

ATP hydrolysis activity (molecular function, GO:0016887)
- P12716 (Actin, cytoplasmic): enables, ISS
- P12717 (Actin, muscle): enables, ISS

cytochrome-c oxidase activity (molecular function, GO:0004129)
- COII: enables, ISS
- COI: enables, ISS
- COIII: enables, ISS

protein serine/threonine kinase activity (molecular function, GO:0004674)
- PRK2: enables, IDA (has input UniProtKB:Q9NB22) PMID:11112322
